NR5A1 (nuclear receptor subfamily 5 group A member 1)
Homo sapiens, ChEA3 tissue library, adipose

Content: genes co-expressed with the factor in samples of this tissue

Co-expressed genes (300):
RP3-407E4.3, KCNC1, PLK5, SPATA31E3P, ACTL9, CT476828.21, CT476828.5, EPHA8, KLK15, REXO1L6P, CPNE6, HOXB1, COL11A2P1, CHRNA4, HRH3, SPATA31B1P, PAX2, GOLGA6L2, SCRT2, KRTAP10-10, PNMA5, SPATA31A1, DDX11L16, RP11-794P6.2, PRR36,
GFY, GPR179, KRTAP10-11, U82671.8, FOXP3, ZAN, KNCN, RP11-989E6.11, GPR148, GNG13, SLC22A8, HTR3C, MUC6, MFRP, RP11-98J23.1, RTP5, GRM4, TMEM235, MUC2, CGB7, KLK4, APOC2, ACTL11P, AC069513.1, RP11-24M17.5,
CICP11, POM121L6P, DNM1P31, CAPN13, OTOG, SPMAP2, LL0XNC01-16G2.1, OR5BD1P, TMEM179, AC079355.1, IGFN1, TULP1, LLNLR-304A6.2, CBX1P5, PALM3, CYP2A13, RP11-823P9.3, TEX13B, COL2A1, POM121L3P, GOLGA6D, PLA2G2F, OPN1MW, FOXN1, LHFPL4,
USP17L11, INHBC, CYP2A7P1, KRTAP10-13P, SLC29A4P2, U82695.5, RP11-1023L17.2, DNAJB8, OTX1, GOLGA8G, HTR6, C3P1, KRT127P, SLC6A3, ALG3P1, MUC4, KCNH4, CYP2F1, FEV, ZDHHC22, OR14J1, KCNJ9, TTLL8, KRTAP10-8, RP11-404K5.2,
PGLYRP2, SPATA31A5, EMX1, TEKTL1, PAX4, HTR1A, FOXI2, C19orf84, GGT3P, ANKRD60, ONECUT1, ACTL7B, PNCK, SLC34A1, AC114783.1, MUC12, CREB3L3, OR10H5, NCAN, AC124944.4, EPS8L3, JPH4, CFAP99, KRTAP10-9, CARMIL3,
GSX1, RP11-104H15.12, SCRT1, MSLNL, SLC23A1, NPBWR2, SYT3, MTND5P31, OR10AH1P, FGD5P1, DNM1P34, LCN9, ACTL6B, HCG19P, CICP20, KCNT1, DISP3, SOHLH1, IFNL3, IGDCC3, C16orf96, ST8SIA2, ABC13-47488600E17.1, MAGEA4, HCN4,
AQP6, CCDC33, GARIN5B, SYNGR4, PSMB11, KRT126P, TMPRSS6, GRM2, AC105339.1, PRR21, SLC6A11, RPL7AP61, ODAD3, MUC5B, AC026369.1, UNC93A, FOXB1, CYP11B1, ABCD1P2, SLC6A7, FBN3, RP11-216N14.5, RP11-548K12.5, KRT3, ZIC3,
ASIC4, OR2G6, RP11-342M3.2, FAM90A27P, CACNA1F, KLK3, PROKR2, RP11-147B8.4, DAO, IGFL1, PRR20A, PRR20B, PRR20D, PRR20E, AC009299.4, USP17L24, USP17L25, USP17L26, RP11-483E23.2, SACK1C, PRSS27, SLC18A3, C10orf71, KLK2, DUX4L19,
ODF4, RP11-798K23.3, CACNA1B, ATP6V0CP1, OR10P1, SLC22A7, LRTM2, MUC3A, POU5F1P2, SLC12A3, KIR2DL5A, RP11-692E14.1, NOBOX, GOLGA2P1, CARMIL2, NEUROG1, MAGEC3, CELF3, RP11-1379J22.7, TUBB8P5, OR5F1, ODAD1, CACNG5, RP11-395C17.1, RPSAP71,
SLC47A2, PRSS33, TEX28, CABP2, KLHL35, RASGEF1A, USP17L17, ASCL1, RP1L1, HAP1, MUC17, RBBP8NL, CTB-88F18.2, NXF2B, SALL1P1, GOLGA6L17P, OR2Y1, SLC6A10P, TBX6, NAT16, USP17L14P, CACNG8, TUBB4A, AC008132.13, TMEM91,
OR4Q2, USP17L23, COX6B2, CTC-518B2.8, KRT9, OLIG3, RSPO4, KLK14, MUC5AC, FKBP4P7, IL13, CLUHP11, SDR42E2, SIAH3, MPIG6B, PRR20C, B3GALT5, MYADML, LRFN2, SLC32A1, FGFR3P5, SLC7A15P, PRSS56, OR2H1, MTCO2P23,
RP11-368M16.5, PRR30, PADI1, RP11-395L14.13, GJB4, ONECUT3, WFIKKN1, CTC-281F24.5, KIR2DP1, GRID2IP, PIEZO1P2, FAM131C, RP11-599B13.9, TLCD3B, TP53TG3HP, KCND1, MED15P7, CIMIP5, TTC9B, CCDC182, REXO1L1P, RTBDN, RP11-797H7.1, OPTC, RP11-382D8.5
